# abnormal dorsal striatum morphology

Organism: Mus musculus
Source: Mouse Genome Informatics, Mammalian Phenotype annotations of single-gene genotypes

any structural anomaly of the regions of the caudate nucleus and the putamen that lie dorsal to the anterior commissure

Genes whose perturbation gives this phenotype (16):
- Pcdha: Pcdha<tm3Tyag>/Pcdha<tm3Tyag> PMID:19625505
- Lhx8 (LIM homeobox protein 8): Lhx8<tm1Vpa>/Lhx8<tm1Vpa> PMID:15978004
- Jakmip1 (janus kinase and microtubule interacting protein 1): Jakmip1<tm1(KOMP)Vlcg>/Jakmip1<tm1(KOMP)Vlcg> PMID:26627310
- Pitx3 (paired-like homeodomain transcription factor 3): Pitx3<ak>/Pitx3<ak> PMID:12829322
- Nr2f1 (nuclear receptor subfamily 2, group F, member 1): Nr2f1<tm1Mjts>/Nr2f1<+> PMID:31600777
- Vangl2 (VANGL planar cell polarity 2): Vangl2<Lp>/Vangl2<+> PMID:4230658
- Lynx1 (Ly6/neurotoxin 1): Lynx1<tm1Htz>/Lynx1<tm1Htz> PMID:16950157
- Cep55 (centrosomal protein 55): Cep55<em1.1Hyli>/Cep55<em1.1Hyli> PMID:33475699
- Lrrk2 (leucine-rich repeat kinase 2): Lrrk2<tm4.1Arte>/Lrrk2<+> PMID:34658337
- Tor1a (torsin family 1, member A (torsin A)): Tor1a<tm2Wtd>/Tor1a<+> PMID:21464304
- Htt (huntingtin): Htt<tm2Detl>/Htt<tm2Detl> PMID:17715336; Htt<tm2Detl>/Htt<+> PMID:17715336
- Zfp597 (zinc finger protein 597): Zfp597<tm1Hnawa>/Zfp597<+> PMID:19968752
- Trim67 (tripartite motif-containing 67): Trim67<tm1.2Slgu>/Trim67<tm1.2Slgu> PMID:29911180
- Ireb2 (iron responsive element binding protein 2): Ireb2<tm1.1Eal>/Ireb2<tm1.1Eal> PMID:24896637
- Ppm1l (protein phosphatase 1 (formerly 2C)-like): Ppm1l<tm1Tkoba>/Ppm1l<tm1Tkoba> PMID:27680501
- Zfp503 (zinc finger protein 503): Zfp503<tm1.1Lif>/Zfp503<tm1.1Lif> PMID:32170006

Further genes annotated to more specific terms (2):
- ckr (chakragati)
- Hsf1 (heat shock factor 1)

Identifier: MP:0004102
Synonyms: abnormal caudate putamen complex; abnormal caudate-putamen morphology; abnormal caudatoputamen morphology; abnormal dorsal basal ganglia
Parent terms: is a abnormal striatum morphology
Child terms with annotated genes: abnormal putamen morphology (2)
